ATP6V0D1
Homo sapiens, miEAA, miRTarBase mature

microRNAs (10):
hsa-miR-130a-3p, hsa-miR-130b-3p, hsa-miR-26b-5p, hsa-miR-301a-3p, hsa-miR-301b-3p, hsa-miR-3666, hsa-miR-423-3p, hsa-miR-4295, hsa-miR-454-3p, hsa-miR-8485
